Gene list: PMC2605486__F3
Species: Homo sapiens
Database: Harmonizome dataset PFOCR Pathway Figure Associations 2023
Description: Progressive changes in progenitor cells during motor neuron development (Pathway Figure Optical Character Recognition, )
Study: PMC2605486
Link: https://pfocr.wikipathways.org/figures/PMC2605486__F3.html
Set type: pathway

Genes (10):
- ISL2 (ISL LIM homeobox 2)
- OLIG2 (oligodendrocyte transcription factor 2)
- ISL1 (ISL LIM homeobox 1)
- SOX10 (SRY-box transcription factor 10)
- SHH (sonic hedgehog signaling molecule)
- SOX13 (SRY-box transcription factor 13)
- SOX9 (SRY-box transcription factor 9)
- SOX21 (SRY-box transcription factor 21)
- SOX8 (SRY-box transcription factor 8)
- PAX6 (paired box 6)
